# CRANIOECTODERMAL DYSPLASIA 1

Organism: Homo sapiens
Source: DisGeNET, curated associations
Class: Disease or Syndrome

Associated genes (5):
- IFT122 (intraflagellar transport 122): score 0.73; CTD, GENOMICS_ENGLAND, ORPHANET, UNIPROT; 8 papers
- WDR35 (WD repeat domain 35): score 0.69; CTD, GENOMICS_ENGLAND, ORPHANET; 2 papers
- WDR19 (WD repeat domain 19): score 0.63; CTD, GENOMICS_ENGLAND, ORPHANET; 1 papers
- IFT43 (intraflagellar transport 43): score 0.61; CTD, GENOMICS_ENGLAND, ORPHANET; 3 papers
- IFT52 (intraflagellar transport 52): score 0.31; ORPHANET; 2 papers

UMLS: C0432235
